# pre-mRNA 5'-splice site binding

Organism: Gallus gallus
Source: Gene Ontology annotations
Aspect: molecular function
Evidence codes: IBA biological aspect of ancestor; IEA electronic annotation

Binding to a pre-mRNA 5' splice site sequence.

Genes annotated directly (2):
- FAM179B (family with sequence similarity 179 member B): contributes to, IBA
- SNRPC (small nuclear ribonucleoprotein polypeptide C): enables, IEA

Complexes and other annotated entities (2):
- GGN28 snRNA: enables, IEA
- long non-coding RNA NONGGAT006549.2: enables, IEA

Identifier: GO:0030627
Synonyms: pre-mRNA 5' splice site binding
Parent terms: is a pre-mRNA binding
